Disease: Non-small cell lung cancer stage III
Species: Homo sapiens
Database: DisGeNET, all sources
UMLS: C0278506
Class: Neoplastic Process

Score below 0.1, mostly text-mined (16):
EGFR CD274 KRAS SMUG1 ALK CCND1 CA9 CCND2 ETFA MUC1 TP53 PPARGC1A PYCARD AZIN2 ROMO1 GADL1
